GO term: mitochondrial DNA repair
Species: Caenorhabditis elegans
Database: Gene Ontology annotations
Description: The process of restoring mitochondrial DNA after damage.
Identifier: GO:0043504
Parent terms: is a DNA repair; is a mitochondrial DNA metabolic process
Aspect: biological process
Evidence codes: IEA electronic annotation

Genes annotated directly (1):
- C27H6.9 (Mitochondrial genome maintenance exonuclease 1): involved in, IEA
